Disease: Unverricht-Lundborg syndrome
Species: Homo sapiens
Database: GenCC gene-disease validity submissions
Identifier: MONDO:0009698

Genes (3):
- CSTB (cystatin B): definitive (autosomal recessive, ClinGen) PMID:9012407 PMID:9126745; strong (autosomal recessive, Labcorp Genetics (formerly Invitae)) PMID:8596935 PMID:22157618; supportive (autosomal recessive, Orphanet) PMID:9012407 PMID:20301321; definitive (autosomal recessive, G2P) PMID:8596935 PMID:9012407
- PRICKLE1 (prickle planar cell polarity protein 1): supportive (autosomal recessive, Orphanet) PMID:18976727
- SCARB2 (scavenger receptor class B member 2): supportive (autosomal recessive, Orphanet) PMID:19847901
